IAH1 (Homo sapiens): relations recorded in curated interaction databases

IAH1 interacts with AAR2 (BioGRID) [PMID 28515276]; AARS1 (BioGRID) [PMID 35831314]; AP1M1 (BioGRID) [PMID 35831314]; CALCOCO2 (BioGRID) [PMID 33545068]; EFTUD2 (BioGRID) [PMID 28515276]; G6PD (BioGRID) [PMID 35831314]; GBA1 (BioGRID) [PMID 34644545]; GSC (BioGRID) [PMID 33961781]; MCM2 (BioGRID) [PMID 25963833]; METTL14 (BioGRID) [PMID 36597993]; MSH2 (BioGRID) [PMID 35831314]; NHLRC2 (BioGRID) [PMID 35831314]; NT5DC3 (BioGRID) [PMID 35831314]; PIH1D1 (BioGRID) [PMID 28515276]; PLEKHA4 (BioGRID) [PMID 31091453]; PRNP (IntAct/BioGRID) [PMID 29791485]; RCC1 (BioGRID) [PMID 35831314]; TARDBP (BioGRID) [PMID 35831314]; TRIM67 (BioGRID) [PMID 36215168]; TRMT1 (BioGRID) [PMID 35831314]; UCK2 (IntAct/BioGRID) [PMID 28514442, 33961781]; WWP2 (BioGRID) [PMID 31048545].